# abnormal dendritic cell chemotaxis

Organism: Mus musculus (genes given as human orthologs)
Source: Harmonizome dataset MPO Gene-Phenotype Associations
Set type: phenotype
Association: gene-phenotype associations from phenotyping studies of knockout mice
Measurement: association by various assays depending on phenotype

anomaly in the movement of a dendritic cell in response to an external stimulus (Mammalian Phenotype Ontology, MP_0010740)

Genes (7):
- CCL13 (C-C motif chemokine ligand 13)
- CCRL2 (C-C motif chemokine receptor like 2)
- FPR2 (formyl peptide receptor 2)
- FSCN1 (fascin actin-bundling protein 1)
- IFNG (interferon gamma)
- MARCO (macrophage receptor with collagenous structure)
- PLCG2 (phospholipase C gamma 2)

Link: http://www.informatics.jax.org/searches/Phat.cgi?id=MP:0010740
